Organism: Homo sapiens
Source: Enrichr library Orphanet Augmented 2021
Set type: genes associated with a disease
Resource: http://www.orphadata.org/

Genes (102):
ACAP3, ADAM11, ADGRB2, ADGRL1, AGAP3, AGRN, ANKRD13B, ANKRD52, ANO8, ARFGAP1, ARHGAP33, ARHGAP39, ARHGEF25, ARVCF, ASIC1, ASIC3, B4GALNT4, BRSK2, CADM4, CCDC74B, CDH24, CELSR2, CELSR3, CEP131, CEP170B,
CERS1, CHPF, CHTF18, CNIH2, CSNK1E, CSPG4P10, CTXN1, CUL7, DMPK, DNASE1L2, DUSP9, DVL2, DVL3, FAM171A2, FASN, FBF1, FBXL19, FGD1, GNB3, GOLGA2P7, GPRIN1, GPSM1, GTF3C1, HCN3, IFT140,
INPP5E, INTS1, KIFC2, KLC2, KLHL17, LLGL1, MAPK8IP1, MATCAP1, MC1R, MEGF8, MPP2, NAT14, NCDN, NEURL4, NLGN2, NPAS1, NPHP4, NRSN2, NSMF, NUMBL, NYAP1, OCA2, PELP1, PIK3R2, PKD1,
PLCG1, PLXNA1, PODXL2, PPFIA3, PRRC2B, PTOV1, RABL6, RAC3, RAI1, RHBDL1, SCARF2, SCRIB, SEMA4C, SGSM2, SNRNP70, SPTBN2, TAF1C, TAOK2, TMEM198, TMEM201, TNPO2, VARS2, WHRN, WIZ, YJEFN3,
ZDHHC11, ZNF512B

Gene set: Oculocutaneous albinism type 2 ORPHA:79432
